# positive regulation of lymphocyte differentiation

Organism: Bos taurus
Source: Gene Ontology annotations
Aspect: biological process
Evidence codes: IEA electronic annotation

Any process that activates or increases the frequency, rate or extent of lymphocyte differentiation.

Genes annotated directly (1):
- NCKAP1L (NCK associated protein 1 like): involved in, IEA

Further genes annotated to more specific terms (44):
- IL4 (interleukin 4)
- SART1 (spliceosome associated factor 1, recruiter of U4/U6.U5 tri-snRNP)
- STAT5A (signal transducer and activator of transcription 5A)
- FOXP3 (forkhead box P3)
- RASGRP1 (RAS guanyl releasing protein 1)
- CD27 (CD27 molecule)
- XBP1 (X-box binding protein 1)
- NLRP3 (NLR family pyrin domain containing 3)
- SHH (sonic hedgehog signaling molecule)
- FOXO3 (forkhead box O3)
- GLI3 (GLI family zinc finger 3)
- MMP14 (matrix metallopeptidase 14)
- SOX12 (SRY-box transcription factor 12)
- SYK (spleen associated tyrosine kinase)
- VNN1 (vanin 1)
- IL4I1 (interleukin 4 induced 1)
- DUSP10 (dual specificity phosphatase 10)
- TNFSF9 (TNF superfamily member 9)
- PIK3R6 (phosphoinositide-3-kinase regulatory subunit 6)
- PCK1 (phosphoenolpyruvate carboxykinase 1)
- RHOH (ras homolog family member H)
- EP300 (E1A binding protein p300)
- BOLA-DRA (major histocompatibility complex, class II, DR alpha)
- ANXA1 (annexin A1)
- SOCS1 (suppressor of cytokine signaling 1)
- RAG1 (recombination activating 1)
- IHH (Indian hedgehog signaling molecule)
- NKAP (NFKB activating protein)
- STAT5B (signal transducer and activator of transcription 5B)
- ZAP70 (zeta chain of T cell receptor associated protein kinase 70)
- NFKBIZ (NFKB inhibitor zeta)
- IL7 (interleukin 7)
- VSIR (V-set immunoregulatory receptor)
- KAT5 (lysine acetyltransferase 5)
- GATA3 (GATA binding protein 3)
- BRD2 (bromodomain containing 2)
- ZBTB1 (zinc finger and BTB domain containing 1)
- DDRGK1 (DDRGK domain containing 1)
- AMBRA1 (autophagy and beclin 1 regulator 1)
- IL23A (interleukin 23 subunit alpha)
- TGFB1 (transforming growth factor beta 1)
- RHOA (ras homolog family member A)
- SOCS5 (suppressor of cytokine signaling 5)
- PCID2 (PCI domain containing 2)

Identifier: GO:0045621
Synonyms: up regulation of lymphocyte differentiation; up-regulation of lymphocyte differentiation; upregulation of lymphocyte differentiation
Parent terms: is a regulation of lymphocyte differentiation; is a positive regulation of lymphocyte activation; is a positive regulation of leukocyte differentiation
Regulates: positively regulates lymphocyte differentiation
Child terms with annotated genes: positive regulation of natural killer cell differentiation (2); positive regulation of B cell differentiation (9); positive regulation of T cell differentiation (39)
